Organism: Homo sapiens
Source: MSigDB C2, Enrichment Map gene sets

Genes (11):
- AKAP9 (A-kinase anchoring protein 9)
- CDK1 (cyclin dependent kinase 1)
- MAP2 (microtubule associated protein 2)
- NUP85 (nucleoporin 85)
- PCNT (pericentrin)
- PKN1 (protein kinase N1)
- PPP2CA (protein phosphatase 2 catalytic subunit alpha)
- PRKACG (protein kinase cAMP-activated catalytic subunit gamma)
- PRKAG1 (protein kinase AMP-activated non-catalytic subunit gamma 1)
- PRKCE (protein kinase C epsilon)
- RHOA (ras homolog family member A)

Pathway: BIOCARTA_AKAPCENTROSOME_PATHWAY
